Organism: Pseudomonas aeruginosa PAO1
Source: Gene Ontology annotations
Aspect: molecular function
Evidence codes: EXP inferred from experiment; IEA electronic annotation

Genes annotated directly (1):
- liuE: enables, EXP PMID:19459965; EXP PMID:19597963; IEA

GO term: 3-hydroxy-3-isohexenylglutaryl-CoA lyase activity
Catalysis of the reaction: 3-hydroxy-3-(4-methylpent-3-en-1-yl)glutaryl-CoA + 4 H+ = 7-methyl-3-oxooct-6-enoyl-CoA + acetate.
Identifier: GO:0047445
Parent terms: is a oxo-acid-lyase activity
